Organism: Mus musculus
Source: Alliance of Genome Resources curated wild-type expression
Aspect: anatomical structure

Genes expressed here (9):
- Dmbx1 (diencephalon/mesencephalon homeobox 1): (TS28, RT-PCR) PMID:18304314
- Emx2 (empty spiracles homeobox 2): (TS28, RT-PCR) PMID:18304314
- Eppin (epididymal peptidase inhibitor): (TS28, western) PMID:12909348
- Fscb (fibrous sheath CABYR binding protein): (TS28, immunohistochemistry) PMID:17855365
- Gbx1 (gastrulation brain homeobox 1): (TS28, RT-PCR) PMID:18304314
- Lbx2 (ladybird homeobox 2): (TS28, RNA in situ) PMID:18304314; (TS26, RNA in situ) PMID:18304314; 2 more
- Ly6k (lymphocyte antigen 6 family member K): (TS28, immunohistochemistry) PMID:20920470
- Pkd1 (polycystin 1, transient receptor potential channel interacting): (TS27, knock-in reporter) PMID:23933588
- Prrx2 (paired related homeobox 2): (TS28, RT-PCR) PMID:18304314

Further genes annotated to more specific terms (1):
Tspo

Structure: corpus epididymis
Identifier: EMAPA:19293
Parent terms: part of epididymis
Child terms with annotated genes: epithelium of corpus epididymis (1)
